# glutamate-putrescine ligase activity

Organism: Escherichia coli K-12
Source: Gene Ontology annotations
Aspect: molecular function
Evidence codes: IDA direct assay; IEA electronic annotation

Catalysis of the reaction: L-glutamate + ATP + putrescine = gamma-L-glutamylputrescine + ADP + 2 H+ + phosphate.

Genes annotated directly (1):
- puuA (glutamate-putrescine ligase): enables, IDA PMID:18495664; IEA

Identifier: GO:0034024
Parent terms: is a acid-ammonia (or amide) ligase activity
